Organism: Danio rerio
Source: Alliance of Genome Resources disease annotations
Evidence codes: IEA electronic annotation

Associated genes (1):
- cfap221 (cilia and flagella associated protein 221): implicated via orthology, IEA based on CFAP221 (Hsa)

Disease: primary ciliary dyskinesia 55
A primary ciliary dyskinesia characterized by impairment of the function of the motile cilia of the airways, resulting in chronic respiratory tract infections and has material basis in homozygous or compound heterozygous mutation in the CFAP221 gene on chromosome 2q14.
Identifier: DOID:0061226
Synonyms: azoospermia, obstructive, and chronic sinopulmonary infections; Azoospermia sinopulmonary infections; Azoospermia-sinopulmonary infections syndrome; Barry-Perkins-Young syndrome; CILD55; sinusitis-infertility syndrome
Parent terms: is a autosomal recessive disease; is a oligospermia; is a Respiratory Tract Infections; is a primary ciliary dyskinesia
